mmu-miR-92a-3p
Mus musculus, Enrichr library miRTarBase 2017

Set type: experimentally supported targets of a microRNA
Resource: http://mirtarbase.mbc.nctu.edu.tw/

Genes (21):
Hipk3, Ezh2, Rhbdl3, Btg2, TP63, Zpbp, Mylip, Cd69, Shox2, Tbx3, Tagap, Zfpm2, Map2k4, Ncam2, Stk10, Timcc, ZNF567, Chm, Xylt2, Il5ra, Cpeb1
